Organism: Homo sapiens
Source: miEAA, GO Annotations indirect mature

microRNAs (60):
hsa-let-7a-5p hsa-let-7b-5p hsa-let-7c-5p hsa-let-7d-5p hsa-let-7e-5p hsa-let-7f-5p hsa-let-7g-5p hsa-let-7i-5p hsa-miR-1-3p hsa-miR-124-3p hsa-miR-125a-5p hsa-miR-1279 hsa-miR-1294 hsa-miR-1298-5p hsa-miR-130a-3p hsa-miR-130b-3p hsa-miR-155-5p hsa-miR-199a-5p hsa-miR-19a-5p hsa-miR-19b-1-5p hsa-miR-19b-2-5p hsa-miR-202-3p hsa-miR-301a-3p hsa-miR-301b-3p hsa-miR-320a-3p
hsa-miR-33a-5p hsa-miR-33b-5p hsa-miR-3529-5p hsa-miR-3666 hsa-miR-3680-3p hsa-miR-379-5p hsa-miR-3927-3p hsa-miR-4295 hsa-miR-4328 hsa-miR-433-3p hsa-miR-4458 hsa-miR-4500 hsa-miR-450b-5p hsa-miR-454-3p hsa-miR-4710 hsa-miR-4727-5p hsa-miR-4769-3p hsa-miR-5001-3p hsa-miR-507 hsa-miR-520d-5p hsa-miR-524-5p hsa-miR-557 hsa-miR-6074 hsa-miR-648 hsa-miR-664a-3p
hsa-miR-670-3p hsa-miR-6738-3p hsa-miR-6800-5p hsa-miR-6817-5p hsa-miR-6831-5p hsa-miR-7154-5p hsa-miR-759 hsa-miR-8060 hsa-miR-92a-3p hsa-miR-98-5p

microRNA set: nitric oxide transport (GO:0030185)
